Organism: Homo sapiens
Source: DSigDB
Evidence: PubChem bioassay activity

Targets (1):
- TDP1 (tyrosyl-DNA phosphodiesterase 1): Potency 2.5929 uM; Potency 4.1095 uM

Compound: HYDROXYCHLOROQUINE SULFATE
